Gene set: PMC12592837-CNCR-131-e70166-s001.docx-2-STAT6_STAT6
Species: Homo sapiens
Database: Harmonizome dataset Rummagene Transcription Factor Associations 2026
Study: PMC12592837
Set type: transcription factor
Association: gene-transcription factor associations from automated text-mining of biomedical literature
Measurement: association by text-mining

Genes (18):
NSD2 SUZ12 SYK TAL1 TCF3 TERT TET2 TNFAIP3 TNFRSF14 TP53 TPMT TRAF3 U2AF1 VHL WT1 XPO1 ZAP70 ZRSR2
